Organism: Homo sapiens
Source: CellMarker 2.0
Tissue: Nasopharynx
Condition: Nasopharyngeal Cancer

Marker genes (14):
- XCL1 (X-C motif chemokine ligand 1): experiment (PMID 32686767)
- GNLY (granulysin): experiment (PMID 32686767)
- XCL2 (X-C motif chemokine ligand 2): experiment (PMID 32686767)
- KLRC1 (killer cell lectin like receptor C1): experiment (PMID 32686767)
- KLRF1 (killer cell lectin like receptor F1): experiment (PMID 32686767, 35096485)
- CD3G (CD3 gamma subunit of T-cell receptor complex): experiment (PMID 35096485)
- TYROBP (transmembrane immune signaling adaptor TYROBP): experiment (PMID 32686767)
- HOPX (HOP homeobox): experiment (PMID 32686767)
- CTSW (cathepsin W): experiment (PMID 32686767)
- KLRD1 (killer cell lectin like receptor D1): experiment (PMID 32686767)
- PRF1 (perforin 1): experiment (PMID 32686767)
- FCER1G (Fc epsilon receptor Ig): experiment (PMID 32686767)
- IFITM3 (interferon induced transmembrane protein 3): experiment (PMID 32686767)
- KLRC2 (killer cell lectin like receptor C2): experiment (PMID 32686767)

Cell type: Natural killer cell, Nasopharynx, Nasopharyngeal Cancer
Cell Ontology: CL:0000623
Papers: Dissecting the heterogeneity of the microenvironment in primary and recurrent nasopharyngeal carcinomas using single-cell RNA sequencing. Oncoimmunology 2022 (PMID 35096485) | Single-cell transcriptomics reveals regulators underlying immune cell diversity and immune subtypes associated with prognosis in nasopharyngeal carcinoma. Cell research 2020 (PMID 32686767)
